Organism: Homo sapiens
Source: Gene Ontology annotations
Aspect: biological process
Evidence codes: IBA biological aspect of ancestor; IDA direct assay; IEA electronic annotation; IMP mutant phenotype; TAS traceable author statement

Genes annotated directly (8):
- KIF1B (kinesin family member 1B): involved in, IMP PMID:16225668
- UXT (ubiquitously expressed prefoldin like chaperone): involved in, TAS PMID:12762840
- RHOT1 (ras homolog family member T1): involved in, IMP PMID:16630562; IBA; IEA
- UBB (ubiquitin B): acts upstream of or within, IDA PMID:17571083
- MAP1S (microtubule associated protein 1S): involved in, TAS PMID:12762840
- RHOT2 (ras homolog family member T2): involved in, IMP PMID:16630562; IBA; IEA
- LRPPRC (leucine rich pentatricopeptide repeat containing): involved in, TAS PMID:12762840
- KIFBP (kinesin family binding protein): involved in, IMP PMID:16225668

Further genes annotated to more specific terms (23):
ACTR10 ARMC10 ARMCX1 ARMCX2 ARMCX3 ARMCX6 HDAC6 HIF1A HSBP1 KIF5A KIF5B KIF5C KIFC2 MAPT MGARP NEFH NEFL OPA1 SPAST SYBU TRAK1 TRAK2 WASF1

GO term: mitochondrion transport along microtubule
The directed movement of a mitochondrion along a microtubule, mediated by motor proteins.
Identifier: GO:0047497
Synonyms: mitochondrial migration along microtubule; mitochondrial transport along microtubule
Parent terms: is a establishment of mitochondrion localization, microtubule-mediated; is a organelle transport along microtubule
Child terms with annotated genes: axonal transport of mitochondrion (21); dendritic transport of mitochondrion (2)
